MXI1 (MAX interactor 1, dimerization protein)
Homo sapiens, ChEA3 tissue library, fibroblast

Content: genes co-expressed with the factor in samples of this tissue

Co-expressed genes (300):
MBP, CREG1, PNRC1, C1orf21, LAMA4, MIMS2, THBS2, CTSF, CCNG2, VEGFA, VSIR, ECM2, NUPR1, TMEM98, ZNF395, CALCOCO1, CFD, FYN, RNF187, JDP2, CCDC80, CSTA, LMO4, FTH1, OS9,
GASK1B, KCNK15, SHOX2, RCAN2, TSHZ2, SECTM1, CTSO, MTURN, NDFIP1, CAMLG, JUND, SMARCA2, C1R, RABGAP1, C1RL, DCN, NDN, PPIC, C1S, PNMA8B, RORA, MAX, EFEMP1, YPEL2, IRX5,
BHLHE41, RBL2, HEPH, SNX9, CELF2, IL1R1, PTGFR, EGLN1, TXNIP, PDE4DIP, GPX7, BACE2, NBR1, PGRMC2, DDIT4, SBF2, ARNT, NDRG1, HR, SLIT3, CIMAP1B, TNFRSF14, CASKIN1, CTDSP2, SELENOP,
NNMT, YPEL3, PLSCR4, COL3A1, PCSK5, OPTN, HEBP2, GPNMB, PAPPA, PLAC9, LRRN4CL, JUNB, SPTSSA, FAM20A, ADAM17, ARL4C, TMEM59, FBLN2, B2M, HLA-DRB3, LMCD1, FBXO32, KLHL24, CABLES1, REV3L,
RB1CC1, SLC49A3, GAS1, TMEM140, PDZRN3, CH25H, CH17-60O17.5, SNX1, LRP3, SERPING1, AGBL5, ADM, CYP1B1, IGLV3-21, THRA, CEBPD, ANGPTL2, ZBTB4, EPDR1, PSAP, RPS6KA2, ABCB4, CREBRF, QPCT, TMTC2,
MAMDC4, SERF2, HES1, TAX1BP1, JAK1, ITM2B, ADAMTS10, ADAMTS5, ESYT2, MEF2A, PTPRM, MIA3, TWIST1, EQTN, VSTM4, TWIST2, CPQ, NENF, AKR1C2, HLA-DRA, CEBPB, MPDZ, SULF2, ARHGEF3, RSPO3,
FIBIN, AKR1C3, SVEP1, VGLL3, CDKN1C, ADM2, PMEL, SYT11, ST6GALNAC6, KBTBD11, BTG1, FAM162A, NCOA7, ITIH5, RPP25, IL17RB, MAF, RAB9A, SESTD1, BNIP3L, DDX24, SPOCK1, SNX33, ZCCHC24, IRS2,
COLEC12, RHOQ, TGFBR3, DNASE2, ZHX1, CBX7, CYBRD1, FOXO3, KLF9, ZER1, MYLIP, HTRA1, CD40, SETBP1, DAZ1, SLC25A23, TMEM119, LINGO2, ARHGAP26, RGS16, MGMT, LYNX1, METRNL, PTGFRN, MKNK2,
MXRA7, CCNY, SLC22A23, GNPTG, RP11-484L7.1, CDK4, TSPAN31, HLA-A, MSRB2, MAN1A1, INHBB, EVL, PLXNC1, PAM, GRIA1, ALDH1L2, UQCRB, LUM, TMEM65, JUN, HLA-DRB1, TUSC1, DHRS3, MXRA5, PRICKLE4,
FSCN3, RP11-179A10.2, PLPP3, UPF3AP2, DAAM2, GOLGA5, GAS7, GUCY1A2, DDR2, TRPS1, STAT1, PGF, MEDAG, PPFIA4, NATD1, GOLGA8N, ZC3H6, BCL6, PLA2R1, SERPINF1, ULK2, NBL1, GABRE, C2CD4B, FKBP9,
SEL1L, TYR, GGACT, TCEA3, APOL6, ATF4, MMRN1, BLTP1, IGLL5, MBD2, BNIP3, JSRP1, AHR, TCP11L2, KLF11, RP1-66C13.4, EFNA1, CPE, CFB, DCAF8, SOX18, PDGFRA, RP11-958N24.1, MYO1D, LNX1,
CDON, SH3GLB1, ANK2, FAM8A1, MLANA, IL3RA, ADGRD1, DAB2, TPT1, RP11-734E19.1, JMY, NIPAL2, HHIPL1, TK2, MARCHF8, MME, SEC62, HNMT, DNAJA4, NACA4P, CIMIP6, MARF1, MIB2, ZBTB7A, ZBTB22
